IRF3 (interferon regulatory factor 3)
Homo sapiens, TransmiR v3, ChIP-seq

Level 1: binding at a predicted promoter (200):
hsa-mir-5190, hsa-mir-6770-2, hsa-mir-7846, hsa-mir-3198-1, hsa-mir-1233-1, hsa-mir-4486, hsa-mir-661, hsa-mir-8076, hsa-mir-5700, hsa-mir-6505, hsa-mir-3188, hsa-mir-12129, hsa-mir-5692c-2, hsa-mir-10392, hsa-mir-3671, hsa-mir-6784, hsa-mir-4514, hsa-mir-4539, hsa-mir-5703, hsa-mir-7850, hsa-mir-4734, hsa-mir-6777, hsa-mir-24-1, hsa-mir-4441, hsa-mir-548a-2,
hsa-mir-3183, hsa-mir-3180-5, hsa-mir-98, hsa-mir-3180-2, hsa-mir-10395, hsa-mir-6090, hsa-mir-3124, hsa-mir-548o, hsa-mir-1913, hsa-mir-200c, hsa-mir-3155a, hsa-mir-3609, hsa-mir-5087, hsa-mir-6529, hsa-mir-4440, hsa-mir-190a, hsa-mir-9-2, hsa-mir-2355, hsa-mir-4496, hsa-mir-4681, hsa-mir-4802, hsa-mir-12130, hsa-mir-492, hsa-mir-10525, hsa-mir-4526,
hsa-mir-4442, hsa-mir-6073, hsa-mir-12119, hsa-mir-10399, hsa-mir-5685, hsa-mir-603, hsa-mir-141, hsa-mir-3173, hsa-mir-650, hsa-mir-6859-2, hsa-mir-4536-1, hsa-mir-320e, hsa-mir-7845, hsa-mir-4753, hsa-mir-4531, hsa-mir-1252, hsa-mir-4746, hsa-mir-3661, hsa-mir-548e, hsa-mir-6829, hsa-mir-4536-2, hsa-mir-4728, hsa-mir-1231, hsa-mir-12122, hsa-mir-8070,
hsa-mir-5584, hsa-mir-4265, hsa-mir-4737, hsa-mir-4439, hsa-mir-4538, hsa-mir-670, hsa-mir-1184-2, hsa-mir-6796, hsa-mir-21, hsa-mir-129-2, hsa-mir-33b, hsa-mir-1184-1, hsa-mir-1179, hsa-mir-1538, hsa-mir-1302-10, hsa-mir-4322, hsa-mir-1271, hsa-mir-7-2, hsa-mir-1843, hsa-mir-9718, hsa-mir-6129, hsa-mir-6077, hsa-mir-548aw, hsa-mir-7973-2, hsa-mir-10393,
hsa-mir-6863, hsa-mir-3678, hsa-mir-3159, hsa-mir-151a, hsa-mir-6737, hsa-mir-1302-3, hsa-mir-6810, hsa-mir-3688-2, hsa-mir-12127, hsa-mir-4726, hsa-mir-2467, hsa-mir-4754, hsa-mir-101-1, hsa-mir-1234, hsa-mir-4516, hsa-mir-6511a-2, hsa-mir-4537, hsa-mir-330, hsa-let-7f-2, hsa-mir-26b, hsa-mir-6772, hsa-mir-195, hsa-mir-223, hsa-mir-219a-1, hsa-mir-12136,
hsa-mir-4522, hsa-mir-874, hsa-mir-6081, hsa-mir-1302-2, hsa-mir-10396a, hsa-mir-3180-3, hsa-mir-23b, hsa-mir-146b, hsa-mir-1225, hsa-mir-5188, hsa-mir-3180-1, hsa-mir-548f-3, hsa-mir-4678, hsa-mir-4674, hsa-mir-3143, hsa-mir-4660, hsa-mir-6883, hsa-mir-1184-3, hsa-mir-197, hsa-mir-4793, hsa-mir-4767, hsa-mir-7112, hsa-mir-1233-2, hsa-mir-3180-4, hsa-mir-3202-2,
hsa-mir-1260b, hsa-mir-3926-2, hsa-mir-5191, hsa-mir-4520-2, hsa-mir-4669, hsa-mir-1972-1, hsa-mir-640, hsa-mir-3648-2, hsa-mir-5004, hsa-mir-718, hsa-mir-582, hsa-mir-635, hsa-mir-4452, hsa-mir-3184, hsa-mir-4437, hsa-mir-497, hsa-mir-4757, hsa-mir-5693, hsa-mir-10394, hsa-mir-3649, hsa-mir-4736, hsa-mir-4425, hsa-mir-10522, hsa-mir-8075, hsa-mir-4712,
hsa-mir-4716, hsa-mir-550a-3, hsa-mir-10397, hsa-mir-4507, hsa-mir-1296, hsa-mir-6721, hsa-mir-12135, hsa-mir-548h-2, hsa-mir-26a-2, hsa-mir-4638, hsa-mir-5787, hsa-mir-12114, hsa-mir-3666, hsa-mir-6822, hsa-mir-639, hsa-mir-27b, hsa-mir-568, hsa-mir-6773, hsa-mir-4687, hsa-mir-3150a, hsa-mir-4672, hsa-mir-564, hsa-mir-3913-2, hsa-mir-3913-1, hsa-mir-3190

Level 2: binding at a promoter supported by high-throughput data (539):
hsa-let-7a-1, hsa-let-7d, hsa-let-7f-1, hsa-let-7g, hsa-let-7i, hsa-mir-101-2, hsa-mir-103a-1, hsa-mir-103a-2, hsa-mir-106b, hsa-mir-1180, hsa-mir-1181, hsa-mir-1183, hsa-mir-1200, hsa-mir-1203, hsa-mir-1226, hsa-mir-1227, hsa-mir-1229, hsa-mir-1236, hsa-mir-1237, hsa-mir-1238, hsa-mir-1244-1, hsa-mir-1248, hsa-mir-1254-1, hsa-mir-1255a, hsa-mir-1255b-2,
hsa-mir-1256, hsa-mir-1273c, hsa-mir-1273d, hsa-mir-1276, hsa-mir-1278, hsa-mir-128-1, hsa-mir-1281, hsa-mir-1285-1, hsa-mir-1288, hsa-mir-1289-1, hsa-mir-1291, hsa-mir-1292, hsa-mir-1293, hsa-mir-1294, hsa-mir-1302-11, hsa-mir-1302-4, hsa-mir-1303, hsa-mir-1304, hsa-mir-1306, hsa-mir-1307, hsa-mir-1322, hsa-mir-1343, hsa-mir-138-1, hsa-mir-140, hsa-mir-142,
hsa-mir-146a, hsa-mir-148a, hsa-mir-148b, hsa-mir-1537, hsa-mir-1539, hsa-mir-15b, hsa-mir-16-2, hsa-mir-17, hsa-mir-182, hsa-mir-1825, hsa-mir-183, hsa-mir-185, hsa-mir-186, hsa-mir-18a, hsa-mir-1908, hsa-mir-1909, hsa-mir-191, hsa-mir-193a, hsa-mir-193b, hsa-mir-1976, hsa-mir-19a, hsa-mir-19b-1, hsa-mir-20a, hsa-mir-210, hsa-mir-218-1,
hsa-mir-22, hsa-mir-2278, hsa-mir-23a, hsa-mir-24-2, hsa-mir-25, hsa-mir-27a, hsa-mir-2861, hsa-mir-2909, hsa-mir-29b-2, hsa-mir-29c, hsa-mir-301a, hsa-mir-3064, hsa-mir-30b, hsa-mir-30c-1, hsa-mir-30d, hsa-mir-30e, hsa-mir-3115, hsa-mir-3121, hsa-mir-3122, hsa-mir-3127, hsa-mir-3128, hsa-mir-3130-2, hsa-mir-3133, hsa-mir-3137, hsa-mir-3138,
hsa-mir-3139, hsa-mir-3140, hsa-mir-3142, hsa-mir-3146, hsa-mir-3153, hsa-mir-3157, hsa-mir-3158-1, hsa-mir-3160-1, hsa-mir-3162, hsa-mir-3165, hsa-mir-3176, hsa-mir-3177, hsa-mir-3179-1, hsa-mir-3179-4, hsa-mir-3181, hsa-mir-3192, hsa-mir-3198-2, hsa-mir-3199-2, hsa-mir-32, hsa-mir-320a, hsa-mir-320b-2, hsa-mir-339, hsa-mir-33a, hsa-mir-3605, hsa-mir-3607,
hsa-mir-3610, hsa-mir-3614, hsa-mir-3615, hsa-mir-3618, hsa-mir-3620, hsa-mir-3651, hsa-mir-3652, hsa-mir-3653, hsa-mir-3654, hsa-mir-3655, hsa-mir-3656, hsa-mir-3658, hsa-mir-365a, hsa-mir-365b, hsa-mir-3662, hsa-mir-3677, hsa-mir-3679, hsa-mir-3680-1, hsa-mir-3680-2, hsa-mir-3684, hsa-mir-3691, hsa-mir-3692, hsa-mir-378e, hsa-mir-378j, hsa-mir-3909,
hsa-mir-3912, hsa-mir-3916, hsa-mir-3917, hsa-mir-3940, hsa-mir-3942, hsa-mir-3960, hsa-mir-3978, hsa-mir-423, hsa-mir-424, hsa-mir-425, hsa-mir-4258, hsa-mir-4263, hsa-mir-4292, hsa-mir-4295, hsa-mir-4306, hsa-mir-4308, hsa-mir-4312, hsa-mir-4315-1, hsa-mir-4315-2, hsa-mir-4317, hsa-mir-4320, hsa-mir-4326, hsa-mir-4420, hsa-mir-4422, hsa-mir-4423,
hsa-mir-4424, hsa-mir-4434, hsa-mir-4435-1, hsa-mir-4435-2, hsa-mir-4444-1, hsa-mir-4446, hsa-mir-4448, hsa-mir-4449, hsa-mir-4451, hsa-mir-4453, hsa-mir-4457, hsa-mir-4459, hsa-mir-4461, hsa-mir-4467, hsa-mir-4470, hsa-mir-4479, hsa-mir-4480, hsa-mir-4482, hsa-mir-4485, hsa-mir-4489, hsa-mir-4504, hsa-mir-4506, hsa-mir-450a-1, hsa-mir-450a-2, hsa-mir-450b,
hsa-mir-4511, hsa-mir-4512, hsa-mir-4515, hsa-mir-4517, hsa-mir-4518, hsa-mir-4519, hsa-mir-4523, hsa-mir-4525, hsa-mir-4533, hsa-mir-4534, hsa-mir-454, hsa-mir-4632, hsa-mir-4633, hsa-mir-4635, hsa-mir-4639, hsa-mir-4642, hsa-mir-4644, hsa-mir-4646, hsa-mir-4647, hsa-mir-4651, hsa-mir-4655, hsa-mir-4657, hsa-mir-4658, hsa-mir-4659a, hsa-mir-4663,
hsa-mir-4666a, hsa-mir-4668, hsa-mir-4673, hsa-mir-4676, hsa-mir-4677, hsa-mir-4685, hsa-mir-4688, hsa-mir-4690, hsa-mir-4691, hsa-mir-4706, hsa-mir-4707, hsa-mir-4721, hsa-mir-4722, hsa-mir-4723, hsa-mir-4725, hsa-mir-4727, hsa-mir-4730, hsa-mir-4738, hsa-mir-4741, hsa-mir-4742, hsa-mir-4744, hsa-mir-4745, hsa-mir-4747, hsa-mir-4748, hsa-mir-4749,
hsa-mir-4750, hsa-mir-4751, hsa-mir-4755, hsa-mir-4758, hsa-mir-4761, hsa-mir-4762, hsa-mir-4764, hsa-mir-4765, hsa-mir-4766, hsa-mir-4771-2, hsa-mir-4774, hsa-mir-4775, hsa-mir-4779, hsa-mir-4781, hsa-mir-4782, hsa-mir-4784, hsa-mir-4795, hsa-mir-4796, hsa-mir-4797, hsa-mir-4799, hsa-mir-4800, hsa-mir-4804, hsa-mir-484, hsa-mir-491, hsa-mir-4999,
hsa-mir-499a, hsa-mir-5000, hsa-mir-5001, hsa-mir-5003, hsa-mir-5009, hsa-mir-503, hsa-mir-5047, hsa-mir-505, hsa-mir-5088, hsa-mir-5089, hsa-mir-5090, hsa-mir-5091, hsa-mir-5094, hsa-mir-5096, hsa-mir-5187, hsa-mir-5192, hsa-mir-5194, hsa-mir-542, hsa-mir-544b, hsa-mir-548a-3, hsa-mir-548ac, hsa-mir-548ag-2, hsa-mir-548al, hsa-mir-548ar, hsa-mir-548bb,
hsa-mir-548d-1, hsa-mir-548j, hsa-mir-548k, hsa-mir-548l, hsa-mir-548n, hsa-mir-548o-2, hsa-mir-548s, hsa-mir-548u, hsa-mir-548v, hsa-mir-550a-1, hsa-mir-550a-2, hsa-mir-553, hsa-mir-554, hsa-mir-555, hsa-mir-558, hsa-mir-5582, hsa-mir-5585, hsa-mir-5587, hsa-mir-5588, hsa-mir-562, hsa-mir-567, hsa-mir-5682, hsa-mir-5690, hsa-mir-5697, hsa-mir-5706,
hsa-mir-571, hsa-mir-573, hsa-mir-576, hsa-mir-580, hsa-mir-581, hsa-mir-583, hsa-mir-586, hsa-mir-589, hsa-mir-590, hsa-mir-591, hsa-mir-593, hsa-mir-597, hsa-mir-598, hsa-mir-600, hsa-mir-607, hsa-mir-6070, hsa-mir-6075, hsa-mir-6079, hsa-mir-609, hsa-mir-611, hsa-mir-612, hsa-mir-6125, hsa-mir-613, hsa-mir-6132, hsa-mir-6133,
hsa-mir-616, hsa-mir-619, hsa-mir-620, hsa-mir-621, hsa-mir-623, hsa-mir-626, hsa-mir-627, hsa-mir-628, hsa-mir-629, hsa-mir-630, hsa-mir-632, hsa-mir-634, hsa-mir-636, hsa-mir-637, hsa-mir-638, hsa-mir-643, hsa-mir-644a, hsa-mir-646, hsa-mir-648, hsa-mir-6501, hsa-mir-6506, hsa-mir-6508, hsa-mir-6509, hsa-mir-6511a-1, hsa-mir-6511b-1,
hsa-mir-6511b-2, hsa-mir-6512, hsa-mir-6514, hsa-mir-6515, hsa-mir-6516, hsa-mir-652, hsa-mir-658, hsa-mir-659, hsa-mir-664a, hsa-mir-664b, hsa-mir-671, hsa-mir-6726, hsa-mir-6727, hsa-mir-6728, hsa-mir-6729, hsa-mir-6731, hsa-mir-6732, hsa-mir-6733, hsa-mir-6734, hsa-mir-6735, hsa-mir-6738, hsa-mir-6739, hsa-mir-6740, hsa-mir-6741, hsa-mir-6743,
hsa-mir-6747, hsa-mir-6748, hsa-mir-6749, hsa-mir-6750, hsa-mir-6751, hsa-mir-6752, hsa-mir-6753, hsa-mir-6755, hsa-mir-6758, hsa-mir-6759, hsa-mir-6762, hsa-mir-6766, hsa-mir-6767, hsa-mir-6768, hsa-mir-6769a, hsa-mir-6770-1, hsa-mir-6770-3, hsa-mir-6771, hsa-mir-6775, hsa-mir-6776, hsa-mir-6778, hsa-mir-6779, hsa-mir-6780a, hsa-mir-6780b, hsa-mir-6781,
hsa-mir-6783, hsa-mir-6785, hsa-mir-6786, hsa-mir-6789, hsa-mir-6790, hsa-mir-6791, hsa-mir-6793, hsa-mir-6797, hsa-mir-6798, hsa-mir-6799, hsa-mir-6801, hsa-mir-6802, hsa-mir-6803, hsa-mir-6804, hsa-mir-6805, hsa-mir-6806, hsa-mir-6807, hsa-mir-6808, hsa-mir-6812, hsa-mir-6816, hsa-mir-6817, hsa-mir-6818, hsa-mir-6819, hsa-mir-6820, hsa-mir-6821,
hsa-mir-6825, hsa-mir-6826, hsa-mir-6831, hsa-mir-6832, hsa-mir-6833, hsa-mir-6834, hsa-mir-6835, hsa-mir-6836, hsa-mir-6837, hsa-mir-6838, hsa-mir-6840, hsa-mir-6842, hsa-mir-6843, hsa-mir-6844, hsa-mir-6847, hsa-mir-6848, hsa-mir-6849, hsa-mir-6850, hsa-mir-6851, hsa-mir-6852, hsa-mir-6853, hsa-mir-6854, hsa-mir-6855, hsa-mir-6856, hsa-mir-6857,
hsa-mir-6858, hsa-mir-6859-1, hsa-mir-6859-3, hsa-mir-6862-1, hsa-mir-6862-2, hsa-mir-6864, hsa-mir-6865, hsa-mir-6866, hsa-mir-6868, hsa-mir-6869, hsa-mir-6870, hsa-mir-6871, hsa-mir-6873, hsa-mir-6877, hsa-mir-6878, hsa-mir-6879, hsa-mir-6881, hsa-mir-6882, hsa-mir-6884, hsa-mir-6885, hsa-mir-6886, hsa-mir-6889, hsa-mir-6890, hsa-mir-6891, hsa-mir-6892,
hsa-mir-6893, hsa-mir-6894, hsa-mir-6895, hsa-mir-7-1, hsa-mir-7106, hsa-mir-7108, hsa-mir-7109, hsa-mir-7110, hsa-mir-7111, hsa-mir-7113, hsa-mir-7114, hsa-mir-7160, hsa-mir-7161, hsa-mir-744, hsa-mir-761, hsa-mir-762, hsa-mir-765, hsa-mir-766, hsa-mir-769, hsa-mir-7705, hsa-mir-7706, hsa-mir-7847, hsa-mir-7851, hsa-mir-7974, hsa-mir-7976,
hsa-mir-8055, hsa-mir-8066, hsa-mir-8085, hsa-mir-877, hsa-mir-887, hsa-mir-922, hsa-mir-92a-1, hsa-mir-93, hsa-mir-937, hsa-mir-939, hsa-mir-940, hsa-mir-942, hsa-mir-943, hsa-mir-96
